Organism: Homo sapiens
Source: Harmonizome dataset Pathway Commons Protein-Protein Interactions
Set type: interacting protein
Association: protein-protein associations from low-throughput or high-throughput protein-protein interaction data
Measurement: association by data aggregation

Genes (48):
ZNF770 RAD17 RFC2 CALM1 POLDIP3 FECH MAPK6 PSMD12 CLSTN3 EIF3C PSMD6 PLEKHA7 RFC4 ATAD3B ATP6AP2 PSMD11 PLK1 MYO1A UCHL3 LRP1 CLSTN1 N4BP3 SYTL4 HERC2 LRP8
APP RFC3 RGPD6 PSMD7 NUP153 LRP2 EIF3E NEURL4 STXBP1 SUN2 VAPB MYO1C PSEN2 RELA ACADM PLEC ECI2 NECAB3 LRRC59 GPT2 USP20 VAPA MAP7D1

Set: APBA2
amyloid beta (A4) precursor protein-binding, family A, member 2. The protein encoded by this gene is a member of the X11 protein family. It is a neuronal adapter protein that interacts with the Alzheimer's disease amyloid precursor protein (APP). It stabilizes APP and inhibits production of proteolytic APP fragments including the A beta peptide that is deposited in the brains of Alzheimer's disease patients. This gene product is believed to be involved in signal transduction processes. It is also regarded as a putative vesicular trafficking protein in the brain that can form a complex with the potential to couple synaptic vesicle exocytosis to neuronal cell adhesion. Multiple transcript variants encoding different isoforms have been found for this gene. [provided by RefSeq, Jul 2008] (NCBI Entrez Gene Database, 321)
Link: http://www.ncbi.nlm.nih.gov/gene/321
